Kcnj16
Rattus norvegicus, miEAA, miRTarBase mature

microRNAs (6):
rno-miR-218a-5p, rno-let-7f-5p, rno-miR-342-3p, rno-miR-292-5p, rno-miR-21-5p, rno-let-7e-5p
